FGFR3 ligand binding and activation
Homo sapiens, Harmonizome dataset Reactome Pathways

Link: http://www.reactome.org/PathwayBrowser/#/R-HSA-190239
Set type: pathway
Association: protein-pathway associations from curated pathways
Measurement: association by literature curation

Genes (12):
- FGF1 (fibroblast growth factor 1)
- FGF16 (fibroblast growth factor 16)
- FGF17 (fibroblast growth factor 17)
- FGF18 (fibroblast growth factor 18)
- FGF2 (fibroblast growth factor 2)
- FGF20 (fibroblast growth factor 20)
- FGF23 (fibroblast growth factor 23)
- FGF4 (fibroblast growth factor 4)
- FGF5 (fibroblast growth factor 5)
- FGF8 (fibroblast growth factor 8)
- FGF9 (fibroblast growth factor 9)
- FGFR3 (fibroblast growth factor receptor 3)
